PMC3672751-bcr3403-S9.XLS-up In 2 datasets-Unnamed 6
Homo sapiens, Enrichr library Rummagene signatures

Study: PMC3672751
Set type: gene sets mined from supplementary tables of open-access papers
Resource: https://rummagene.com/

Labelled up (14):
B3GNT5, BCL11A, CEP97, EPHA4, GPC2, GPR63, GRHL3, NECTIN3, PTDSS1, SDHAF3, SLC16A13, SOX11, TMOD1, TPX2
